# posterior neural plate

Organism: Danio rerio
Source: ZFIN single-gene phenotypes, by affected structure or process
Aspect: zebrafish anatomy

Posterior portion of the neural plate  that gives rise to the posterior neural keel.

Genes whose perturbation gives this phenotype (1):
- tpbg1b (trophoblast glycoprotein 1b): (increased distribution) WT + MO1-tpbg1b ZDB-PUB-111129-1; (increased distribution) WT + MO2-tpbg1b ZDB-PUB-111129-1

Further genes annotated to more specific terms (1):
hoxb1b

Identifier: ZFA:0007017
Parent terms: is a anatomical entity; is a portion of tissue; part of neural plate
Child terms with annotated genes: hindbrain neural plate (1)
